# ZNF763 (zinc finger protein 763)

Organism: Homo sapiens
Source: ChEA3 tissue library, fibroblast
Content: genes co-expressed with the factor in samples of this tissue

Co-expressed genes (300):
PABIR3 AIPL1 INKA2 HAVCR2 GCNA CTXND1 H2AZP3 ZNF660 LCTL CHST9 GAL3ST1 KRTAP9-6 YPEL1 RP11-483G21.3 RP11-753C18.8 RP11-6J24.3 RABL2B KCNJ11 GRAMD4P3 RP11-488C13.1 MRPL49P1 CHCHD5 LAT2 PRSS27 SHE
CH507-9B2.9 HDAC6 HCAR1 AC009967.3 SPATA31A7 ZNF611 GNL2 ART3 RTP1 RPL26P37 HSFY2 CBX4 RP11-176H8.3 DDX51 KARS1P3 AC016582.2 BCL2L14 KDM2B NCKAP5 ELOCP33 RP13-104F24.3 MSH5 GPRASP3 SLC13A1 PDILT
CCDC62 KCTD18 MS4A7 CA1 TMPRSS3 RP11-77H9.1 ZNF962P IMP4 KHDC1 TRIM63 RP11-451M19.2 MTF1 TREML2 LRRC25 ASB11 MYO18A RP11-162A23.5 AACS GINS4 FRMPD1 DIPK2B AP000347.2 ZNF431 ZNF554 WFDC8
HTR7P1 CACNB3 AC136616.1 CREG2 C2orf15 PANO1 TSEN54 RPL31P13 RPL21P106 AC092933.4 CTD-2542C24.2 RP11-566K19.12 VPS33B HBG2 TNFRSF13B SAC3D1 KLHL35 MPV17L NWD1 SIRPB2 OSGEP CYP1A2 RPL24P2 SLC35A3 ZNF347
IAPP ZNF148 HMGN2P38 FRG2 RP11-796G6.1 CD96 RPAIN AC016712.1 PACSIN3 SLC35G5 PTPN3 ZNF283 PSMD10P2 HAP1 ACBD7 CCDC198 NPAT OR7E109P RP11-731J8.1 HMGB1P39 RDH13 ZCCHC9 FKBP2 ZNF724 TTLL2
ACAP1 RP11-209M4.1 DCDC1 HSPD1P6 TMEM44 RP11-205A8.3 EBPL BCLAF3 NIPAL1 ALDH2 STX7 RP11-270M14.1 NMUR1 MPIG6B FBXL8 AUNIP CYTH4 AGBL4 LIX1 AC110926.4 MUC21 AC025335.1 RBM20 SVOP F2RL3
THNSL1 RPL15P2 GRIK1 CLCN3P1 ZNF70 RP11-382D8.5 CASQ2 ODAPH CATSPERG AC022210.2 GP5 APOBEC3A RPL29P25 AC104651.2 USP29 G6PC2 SLC30A8 LY6G5B DNAJC5G CLDN16 ACP7 HOGA1 LRRC37A17P CYP4F3 ZNF8
PKD1L2 MAEL CDH17 PAQR6 KCNG4 BOLL CLN3 CCDC38 TBC1D30 NAIF1 CMBL HCN1 RNF125 E2F3P2 MKRN2OS STAP2 RPL21P126 EXOC3L2 SLC25A16 RP11-74M13.4 IMMP1L UGT1A1 PLIN5 TERF1P5 CTC-559E9.6
PRND FCN1 NLRX1 LRRN2 PLA2G2D CRLF2 NOTO LRRC57 CARD14 FBXW12 LINC01556 UGT2B11 RCSD1 TMPRSS12 SLAMF6 P3H4 RPS23P6 OAZ2 CR1 FTLP3 ZNF674 PSTPIP2 CDC20B SPRYD4 CELA2A
NOM1 ZNF599 KLHL25 RPL21P122 POLR2J2 VRK3 PRR19 OR1H1P BCL2L11 HYAL4 MORN1 NT5DC3 PRELID3A SULT1A3 PCDH12 VSIG1 CMC4 USP9YP3 CEP126 RAB42 ZC3H12D ZNF396 AK7 ARHGAP33 SPATA31C1
RP11-177B4.1 CDK19 ZNF157 VKORC1L1 JAK3 PAAF1 ARID3B RP11-248J23.5 BRI3BP AC000077.2 SLC6A16 ZNF440 AP1S3 TMEM105 NCOR1 VENTXP4 AC005154.7 MANSC1 STMND1 ZKSCAN1 RP11-480I12.9 NLRP8 ENPP3 AC005752.10 GP1BB
PDZD7 ANXA13 INGX TTC16 C2orf81 ZIK1P1 ZNF101 RP11-231P20.2 RP11-270B14.1 PTPN2 APOBEC3D RP11-820K3.3 GNB5 GALNT6 MOCOS DDX43 DDB2 RP1L1 CTC-281F24.3 DUOX1 LHFPL5 FUT2 PIGR CIBAR1P2 FBXO43
